GO term: positive regulation of L-proline import across plasma membrane
Species: Rattus norvegicus
Database: Gene Ontology annotations
Description: Any process that activates or increases the frequency, rate or extent of L-proline import across plasma membrane.
Identifier: GO:1905737
Parent terms: is a positive regulation of proline import across plasma membrane; is a regulation of L-proline import across plasma membrane
Regulates: positively regulates L-proline import across plasma membrane
Aspect: biological process
Evidence codes: IEA electronic annotation; ISO sequence orthology

Genes annotated directly (2):
- Ace2 (angiotensin converting enzyme 2): involved in, IEA; ISO
- Cltrn (collectrin, amino acid transport regulator): involved in, IEA; ISO
